Set: PMC8256817-pr0c00941 Si 008.xlsx-BUB1-Unnamed 2 BUB1
Species: Homo sapiens
Database: Enrichr library Rummagene kinases
Study: PMC8256817
Set type: gene sets mined from supplementary tables of open-access papers
Resource: https://rummagene.com/

Genes (363):
PRR11 TRMT10C VAPA CDR2 IQCH BMS1 METTL8 NOL6 NGDN GTPBP4 PIP5K1A TPM1 RPS24 DDX60 ATP5F1A RPS3A MTHFD2 FARP1 TFB1M PTRH1 DOP1B EMD PCCA SGO2 NCBP3
TAF1L RPL36 EPPK1 DDX56 RAB11FIP1 PRPS2 ECHS1 CLPTM1L WDR6 STT3B ZEB2 TFPI2 MAIP1 RPS12 WDR76 INA GNL3 RBPJ SLC25A13 ERAL1 ACACB TECR ING5 RAB1C CHD7
PPP2R1A CCDC47 AP2A1 PRSS2 H3C15 RRP12 PBRM1 RPL27 RPL19 RPS25 SNRNP70 MAP7 FAM133B MRPL16 CABIN1 CDCA2 RAC1 PTRH2 RPL4 RRP1B EIF2S2 KRT2 PPP1CA SRP72 FXR1
ALDH18A1 OSBPL6 SMARCA5 HSPA1A RCC2 MED19 SRPRA BAZ1B MAGT1 RBBP4 DSN1 UBN2 RAB2A UQCRFS1 BBX KAT7 EIF2S3 BTG4 DDX46 DNAJC9 RABL6 RAB14 ZNFX1 BRD9 MTDH
NFXL1 KRAS RPS27 GNL2 MCCC1 KDM5A PLCB4 FGFR4 AKAP17BP OTOF ACIN1 DPP6 SLC16A1 GRWD1 NKAPD1 ADAMTS1 SNRNP200 RPL7 SSR4 ASPM PRPF40A HMGXB4 KMT2A DYNLL1 RAB1B
RPL38 ACSL3 AP2M1 RPS19BP1 BPTF RPL12 NDUFA10 DHX15 PTBP1 DDX28 PGAM5 MRPL34 RAB18 BAZ2B ZCCHC17 NIFK ACACA TBL2 BRPF1 AHNAK2 UACA XPC RIOK1 EIF4A1 CCDC149
GLUD1 FAM133A HNRNPF UQCRFS1P1 GANAB PRDX2 GRK6 NOP16 ARL6IP4 GLUD2 CPSF4 AP2S1 RBM14-RBM4 RAB1A NSD2 RBM14 PAK1IP1 SEC63 CSNK2A2 RPL7A NACA MCTP2 NAT10 HP1BP3 TCF25
PIP4K2B USP42 CLPX TIMM50 SERPINH1 PPIB NOTCH2 PRP4K PMF1-BGLAP ARL8B RAB9A MTHFD1L COIL UBN1 RPL23A RAB32 DNTTIP2 TRIOBP ATP5F1C BAZ1A UQCRC2 RPL28 LLPH MRPS5 RAB7A
INO80 PPP2R2A OSBPL3 PPP1CC ERGIC1 PLK1 AKAP17A PIP4K2C NOL9 CWC25 ZNF106 SLC3A2 PGRMC1 RPS8 ATAD5 CLK1 RPL27A SREK1IP1 RAB5B KNL1 LARP4 UTP14C ZNF512B NKTR MRPL14
SLC7A7 CEBPZ AP3D1 CPS1 RAB11FIP2 MT-CO2 RHOA DBT RPL22 DDX39B SUCLA2 MYO5C TUFT1 FBXW10 CHERP FBXW10B CREB3L2 CHD3 PHF2 TAF1 SLC2A1 EIF2S3B NOL10 NSA2 H3C14
RSL1D1 PHF6 RAB10 MT-ATP6 RHOT1 HDAC1 DDX52 POLR1G DHX8 VANGL1 RP9 LTV1 ZFC3H1 UTP20 TAF3 RAB8A TUBA1C PON2 TMCO1 LUC7L3 PRSS3P2 PMF1 TUBB4B PKD1L2 RAB21
NOP53 EIF5B CNP GNAS TMA16 SRP14 ANKRD11 ABCF1 RPS9 RRS1 SGO1 MCCC2 TUBB2B SREK1 TUSC3 CAAP1 NRAS SRSF4 EBNA1BP2 H3C13 CCDC137 RAB11FIP5 VAPB BAZ2A PC
DSP RSRC1 MIDEAS RPL23 DHX37 FGFRL1 RAB13 DDX47 GAPDH ATP2A2 DNAJC21 TUBB4A RPS2 SDHA ASPH LMNA BOP1 AKAP9 LSG1 TUBA1B SLC16A3 BUB3 PRDX3 DDX3X HSPB1
POLRMT HSPA5 CANX TJP1 NF2 ATP1A1 CCNDBP1 SUCLG1 HASPIN CCDC59 HNRNPK HACL2 BUB1 ATRX COXFA4 NFRKB CAVIN1 BUB1B LPL RPS29 PRSS3 SMARCA4 PRSS1 UTP14A AAAS
RBM25 GPX1 TSR1 IARS2 CCN1 CALCA ACOT9 U2AF2 HIRA MAP4K4 ESYT2 STT3A MLLT10
